apoptotic process involved in blood vessel morphogenesis
Homo sapiens, miEAA, miRPathDB GO Biological process mature

microRNAs (2):
hsa-miR-34a-5p, hsa-miR-6090
